dendrite
Gallus gallus, Gene Ontology annotations

A neuron projection that has a short, tapering, morphology. Dendrites receive and integrate signals from other neurons or from sensory stimuli, and conduct nerve impulses towards the axon or the cell body. In most neurons, the impulse is conveyed from dendrites to axon via the cell body, but in some types of unipolar neuron, the impulse does not travel via the cell body.

Identifier: GO:0030425
Parent terms: is a neuron projection; part of dendritic tree
Child terms with annotated genes: dendrite membrane (23); dendrite cytoplasm (7); dendritic spine (76); dendritic shaft (9); dendrite terminus (7); apical dendrite (5); basal dendrite (1); dendritic microtubule (3); proximal dendrite (1)
Aspect: cellular component
Evidence codes: IBA biological aspect of ancestor; IDA direct assay; IEA electronic annotation; ISS sequence or structural similarity

Genes annotated directly (18):
- CAPN2 (calpain 2): located in, ISS
- CHDSD (chicken D-serine dehydratase): located in, IDA PMID:24529545; IEA
- CHRNA7 (cholinergic receptor nicotinic alpha 7 subunit): located in, IDA (part of midbrain; part of diencephalic nucleus; part of neuropil) PMID:1578001; ISS
- CHRNB2 (cholinergic receptor nicotinic beta 2 subunit): located in, IDA (part of midbrain; part of diencephalic nucleus; part of neuropil) PMID:1578001
- EPHA5 (EPH receptor A5): is active in, IBA | located in, ISS; IEA
- EPHB2 (EPH receptor B2): is active in, IBA | located in, IEA; ISS
- FARP1 (FERM, ARH/RhoGEF and pleckstrin domain protein 1): located in, IEA; ISS
- FYN (FYN proto-oncogene, Src family tyrosine kinase): is active in, IEA | located in, IEA
- GABRD (gamma-aminobutyric acid type A receptor delta subunit): part of, IEA
- GPHN (gephyrin): is active in, IBA | located in, IEA; ISS
- GRM5 (glutamate receptor, metabotropic 5): is active in, IEA | located in, IEA
- KPNA1 (karyopherin subunit alpha 1): located in, ISS
- NCDN (neurochondrin): is active in, IBA | located in, ISS; IEA
- NTRK2 (neurotrophic receptor tyrosine kinase 2): located in, IEA; ISS
- PSEN1 (presenilin 1): is active in, IEA | located in, IEA
- RELN (reelin): located in, IEA; ISS
- TENM2 (teneurin transmembrane protein 2): located in, IDA PMID:12361962
- ZFYVE27 (zinc finger FYVE-type containing 27): located in, ISS

Genes annotated directly: located in, IEA (134):
MARK1, ARC, GRM1, RGS8, SLC32A1, LAMP5, UBXN2A, HNRNPU, SLC4A8, SLC9A6, GLRB, GLRA1, PURA, AGO2, KCNK7, INPP5F, PRKAA2, FAT3, RPLP0, PALM, LRP2, KCND3, DENND1A, GABRA5, MPDZ,
GPER1, SYNDIG1, SYT11, SYT4, MAP2, RIN3, DIP2B, CD2AP, RACK1, TUBB3, TRIM9, KLHL20, CADM1, CALB2, ALCAM, NYX, ASIC1, PRSS12, SGCE, DSCAM, FZD3, VSTM5, CHL1, GOPC, PI4K2A,
GRIN1, RGS14, ZDHHC5, TPBG, KCND2, SKOR1, RGS12, GNB3, NR1D1, IGSF9, ARHGAP44, GCHFR, DNER, SNX14, CACNA1C, RPS6, FGF13, IL6ST, TMPRSS11D, GRM7, PCDH8, CNNM1, MAPT, SYAP1, PALMD,
SAMD4A, CASC3, KCNB1, LRIT1, SFPQ, FMR1, A0A8V0XYT9, CLSTN2, RAB17, SLC4A10, WDR47, IL1RAPL1, MTOR, OPHN1, BSN, BAG2, CLSTN3, TRAPPC4, BACE1, DRD2, DHX36, NEURL1, NPTN, FXR1, HTR2A,
GABRA2, A0A8V0YC00, ATP7A, STAU1, OPA1, MLPH, KIF2A, DBN1, GRM2, LOC121106448, PLK2, TANC1, LRFN3, KIF21B, GNAZ, ACAD9, ADCY8, RTN1, TMEM222, NF1, UNC5C, CDC42, FZD4, MAPK8IP1, CYP46A1,
COBL, MARK3, MYO1D, CTTN, N4BP3, URI1, ELAVL4, LHFPL4, MAPK8IP3

Genes annotated directly: is active in, IBA (56):
- ADORA1 (adenosine A1 receptor)
- ADORA3 (adenosine A3 receptor)
- BRINP1 (BMP/retinoic acid inducible neural specific 1)
- BRINP2 (BMP/retinoic acid inducible neural specific 2)
- BRINP3 (BMP/retinoic acid inducible neural specific 3)
- CALB1 (calbindin 1)
- CHRM2 (cholinergic receptor muscarinic 2)
- CHRM4 (cholinergic receptor muscarinic 4)
- CHRM5 (cholinergic receptor muscarinic 5)
- CNIH2 (cornichon family AMPA receptor auxiliary protein 2)
- COMT (catechol-O-methyltransferase)
- CRHR2 (corticotropin releasing hormone receptor 2)
- CRIPT (CXXC repeat containing interactor of PDZ3 domain)
- DRD4 (dopamine receptor D4)
- EPHA10 (EPH receptor A10)
- EPHA2 (EPH receptor A2)
- EPHA3 (EPH receptor A3)
- EPHA6 (EPH receptor A6)
- EPHA7 (EPH receptor A7)
- EPHA8 (EPH receptor A8)
- EPHB6 (EPH receptor A7)
- HAP1 (huntingtin associated protein 1)
- HCN2 (hyperpolarization activated cyclic nucleotide gated potassium and sodium channel 2)
- HCN3 (hyperpolarization activated cyclic nucleotide gated potassium channel 3)
- HCN4 (hyperpolarization activated cyclic nucleotide gated potassium channel 4)
- HMP19 (HMP19 protein)
- HOMER1 (homer scaffolding protein 1)
- HOMER2 (homer scaffolding protein 2)
- HRH1 (histamine receptor H1)
- HRH3 (histamine receptor H3)
- HRH4 (histamine receptor H3)
- HTR1D (5-hydroxytryptamine receptor 1D)
- HTR1E (5-hydroxytryptamine receptor 1E)
- HTR1F (5-hydroxytryptamine receptor 1F)
- HTR4 (5-hydroxytryptamine receptor 4)
- HTR5A (5-hydroxytryptamine receptor 5A)
- HTR6 (5-hydroxytryptamine receptor 6)
- KIF1A (kinesin family member 1A)
- KIF1B (kinesin family member 1B)
- KNDC1 (kinase non-catalytic C-lobe domain containing 1)
- LOC422929 (histamine H2 receptor-like)
- LOC427545 (histamine H3 receptor)
- LOC428525 (histamine H3 receptor-like)
- MAP1S (microtubule associated protein 1S)
- MAP6 (microtubule associated protein 6)
- PHAF1 (phagosome assembly factor 1)
- PPP1R19B (protein phosphatase 1 regulatory subunit 19B)
- PPP1R19L (protein phosphatase 1 regulatory subunit 9 like)
- PPP1R9A (protein phosphatase 1 regulatory subunit 9A)
- SAMD14 (sterile alpha motif domain containing 14)
- SLC5A7 (solute carrier family 5 member 7)
- SMO (smoothened, frizzled class receptor)
- SORBS2 (sorbin and SH3 domain containing 2)
- STRN (striatin)
- TRAK1 (trafficking kinesin protein 1)
- TRAK2 (trafficking kinesin protein 2)

Genes annotated directly: is active in, IBA | located in, IEA (20):
A0A8V1A3E0, ABITRAM, ALS2, ATXN10, DBNL, EPHA4, EPHB1, EPHB3, HCN1, HTT, KCNA1, KCNB2, KLHL1, LRRK2, MAP1A, MAP1B, NSG1, SARM1, SPG11, THY1

Genes annotated directly: is active in, IEA (7):
GNB5 SLC1A1 RGS7 APP MDGA1 LRIT3 BMPR2

Further genes annotated to more specific terms (74):
KIF5B, PTPRO, GRIA4, CD3E, ATP6AP2, FRMPD4, CTTNBP2, SHISA6, GIPC1, APBA1, PRKAR2B, NGFR, IFT20, PPFIA2, PSD, GABRA6, GRIN2A, GABRB3, SRGAP2, GRID2, GABRG2, MYH10, DTNBP1, KCNC1, RHOA,
FBXO2, PDLIM4, RPH3A, GRM3, GPM6A, SYNPO, KBP, BLOC1S6, ITGB1, HSP90AB1, AKAP5, SHANK3, TRPV1, IFT57, GRIA1, ZDHHC12, ABHD17B, CLU, PTEN, ZC3H14, SHISA9, GABRA4, DGKI, APBA3, SHANK2,
DAGLA, GRIA2, BCR, SEZ6, GABRA1, NOS1, KCNC4, ABHD17C, LZTS1, INPP5J, APBA2, SHISA8, STAU2, ABR, LZTS3, CLCN2, KCNC2, GABRA3, GABRG1, GIGYF2, GABRE, ZNF804A, UHMK1, A0A8V0ZAK7
